# PMC10121712-41467 2023 37437 MOESM21 ESM.xlsx-ARM-Up

Organism: Homo sapiens
Source: Enrichr library Rummagene signatures
Set type: gene sets mined from supplementary tables of open-access papers
Resource: https://rummagene.com/

Labelled up (14):
GPNMB, SPP1, LPL, TYROBP, CST7, TREM2, DKK2, PLD3, CTSD, CD74, APLP2, ITGAX, APOE, CTSB

Study: PMC10121712
